SCRT2 (scratch family transcriptional repressor 2)
Homo sapiens, ChEA3 tissue library, hematopoietic

Content: genes co-expressed with the factor in samples of this tissue

Co-expressed genes (300):
HMX1, INSM2, XKR7, TRIM67, MAB21L1, TH, TFAP2B, CHGA, CNTFR, NEFL, PHF21B, INA, MARCHF11, HRH3, CDK5R2, PHYHIPL, SHC3, NSG2, TAGLN3, STMN2, CPLX2, GRIA2, L1CAM, SNAP91, CELF3,
NEFM, SLC18A3, FAM163B, MYCN, PRPH, CH17-140K24.5, VGF, NMNAT2, FABP6, PCDHA8, MAB21L2, PHOX2B, TLX2, LRRTM1, PHOX2A, HOXD3, GNAO1, NRCAM, HAND2, SRRM3, MAP2, RGS5, IGSF9B, VIP, ELAVL4,
TPBGL, DDC, HOXD9, PLPPR5, ADAMTS19, DQX1, SCGN, TUB, PCDHB6, GAP43, ST8SIA2, RIMBP2, TBX3, FAM167A, NACAD, AC009336.19, RIMS4, SLITRK6, CHST8, LGR5, SCG2, FAIM2, UNC5B, PDZD4, SYN2,
SNAP25, KIF5C, MEX3A, DPYSL4, HOXD4, SCRT1, INSRR, PCDHB4, RTL5, HOXC5, CACNG7, ADAMTS9, ATP1A3, FEV, CEND1, SYNPO2, PRSS12, CNTN2, GRIN1, NKAIN1, HOXC8, TBX2, CLVS2, SLC6A15, SFRP1,
KCNC1, ANK2, KIF21A, CHRNB2, PCDHA12, CHRM2, DOK4, GAL3ST3, KIF26B, RBFOX2, JPH4, UCHL1, RP11-656G20.1, PCDHA11, HOXC4, AC009014.3, LRRC4B, TMEM198, TUBB2B, PDIA2, CRMP1, ASCL1, PLPPR4, KLHL13, ODAM,
TCEAL7, GPR50, CRABP2, ADAM23, OLFM2, CBLN1, ACTL6B, EML5, DPT, RP11-415I12.2, C14orf132, B4GALNT1, MTUS1, VAX2, IGFBPL1, MLLT11, DCX, PFN2, PCDHA2, KIAA0408, HOXD8, GPRIN1, TMEM151B, KCNJ8, SCG5,
HR, OR5AO1P, FAM222A, TWIST1, MACROH2A2, CCND1, UNC5C, PTPRN, POPDC3, UNC5A, CACNG4, RAI2, PCDHAC2, NES, COL22A1, ESRRG, RET, SYT4, TBX20, CNTN1, ATP2B3, GATA3, MAP1B, MARK1, KCNQ2,
HCN2, PTN, TRIO, SEZ6L2, DCHS1, PRSS3, ELAVL3, ISL1, CSRNP3, PCDHGC3, CDH24, PCDHGC4, SCARF2, TRIL, RASL11B, RP3-403A15.5, B4GALNT4, GULP1, CAMSAP2, ARHGEF25, CPE, ABCD2, PCDHB10, BCHE, DGKI,
XPR1, ZNF536, CAMKV, NCAM1, KIF26A, WI2-2221J1.1, PCDHA14, NCS1, SMAD9, RP11-359E7.3, RP11-703I16.2, TMEM178B, RNF112, ABCA3, DKK1, KIF3C, DAB2IP, TUBB3, NYAP1, GDAP1L1, TCAF1, RTN1, KRTAP5-2, MTCL3, NPY2R,
SCG3, ADGRL1, GREM1, TEAD1, MSANTD3-TMEFF1, CEP44, GAL, RAB3A, FAM163A, PNLIP, VN1R92P, PRAMEF10, USP9YP27, IGHVIII-67-2, OR10J7P, SPANXN3, ASCL3, CYCSP8, TUBB8P5, CT476828.1, CT476828.10, CT476828.12, CT476828.13, CT476828.14, CT476828.16,
CT476828.17, CT476828.18, CT476828.19, CT476828.2, CT476828.23, CT476828.24, CT476828.25, CT476828.3, CT476828.4, CT476828.6, CT476828.9, AC006133.7, RP11-93K22.7, RP11-272G22.1, CPXCR1, RAB28P3, TAFA5, PGAM1P9, VANGL2, RP11-56P9.8, OR2M7, CST11, SLC20A1P1, KCTD16, FSHB,
MTND4P31, RP11-7G12.2, RP11-834C11.12, DPP3P1, RBP1, DPYSL5, TTBK1, DBN1, DUX4L8, GNG4, EEF1A1P40, CCDC3, SOX3, STOX2, VN1R34P, CCDC89, CA15P2, RP11-118M12.1, SSU72L4, AQP12A, ALCAM, LMAN1L, CHRNA3, RP13-26D14.2, AC023274.6
